# phosphatidylinositol bisphosphate binding

Organism: Rattus norvegicus
Source: Gene Ontology annotations
Aspect: molecular function
Evidence codes: IBA biological aspect of ancestor; IEA electronic annotation; IPI physical interaction; ISO sequence orthology; ISS sequence or structural similarity

Binding to phosphatidylinositol bisphosphate.

Genes annotated directly (5):
- Cfl1 (cofilin 1): enables, IPI with 1-phosphatidyl-1D-myo-inositol 4,5-bisphosphate PMID:19029335
- Kcnh1 (potassium voltage-gated channel subfamily H member 1): enables, ISS; ISO
- Laptm4b (lysosomal protein transmembrane 4 beta): enables, ISS; ISO
- Obscn (obscurin, cytoskeletal calmodulin and titin-interacting RhoGEF): enables, ISO
- Pirt (phosphoinositide-interacting regulator of transient receptor potential channels): enables, IBA; IEA; ISO

Genes annotated directly: enables, IBA (5):
Clvs1, Rlbp1, Clvs2, Ttpal, Ttpa

Genes annotated directly: enables, IEA (4):
Adap1, Adap2, Sh3pxd2a, Sh3pxd2b

Further genes annotated to more specific terms (113):
Acap2, Actn2, Akt1, Alox15, Amer1, Amer2, Anxa2, Anxa8, Apba1, Apba2, Arap3, Asap1, Atp13a2, Avil, Cadps, Capg, Cgas, Chmp3, Commd1, Dab2, Dapp1, Defb4, Defb5, Dnm1, Dnm2,
Exoc7, Fcho2, Fchsd1, Fchsd2, Flii, Frmpd4, Fzd7, Gab2, Gbf1, Gramd2a, Gsdma, Gsdmc, Gsdmd, Gsdmdl1, Gsdme, Gsn, Hcn1, Hip1, Hip1r, Irgm, Jph2, Kcnj1, Kcnj2, Kcnj3, Kcnq1,
Kif16b, Krit1, Ldlrap1, Mapkap1, Mark1, Mtss2, Myo1b, Myo1g, Ncf1, Osbpl2, Pard3, Pfn1, Pfn2, Phlda3, Picalm, Pla2g4e, Plcb1, Plcd1, Plcz1, Plek, Plek2, Plekha1, Plekha2, Plekha4, Plekha5,
Rab35, Rag2, Rph3a, Rs1, Scin, Sdcbp, Sdcbp2, Sestd1, Snap91, Snx14, Snx18, Snx20, Snx3, Snx5, Sting1, Svil, Syt1, Syt10, Syt3, Syt5, Syt7, Syt9, Sytl2, Tirap, Tpcn1,
Tpcn2, Trpm3, Tulp1, Twf1, Twf2, Vil1, Vill, Washc2c, Wdr45, Wdr45b, Wipi1, Wipi2, Zfyve1

Identifier: GO:1902936
Parent terms: is a anion binding
Child terms with annotated genes: phosphatidylinositol-4,5-bisphosphate binding (90); phosphatidylinositol-3,4-bisphosphate binding (30); phosphatidylinositol-3,5-bisphosphate binding (31)
